Organism: Homo sapiens
Source: ChEA3 tissue library, liver
Content: genes co-expressed with the factor in samples of this tissue

Co-expressed genes (300):
CLASRP, PPP1R12C, HDAC10, ZNF76, TMEM259, CHRD, PTOV1, SHC2, PLA2G6, GGA1, OGFR, FBXL6, BICRA, CTDSP1, LMF2, SH2B1, TUBGCP6, YJU2B, CXXC1, PCED1A, MBD3, TEPSIN, ENGASE, TRAPPC14, TRMT2A,
TELO2, EML3, LCN12, PPIL2, TYK2, SELENOO, LZTR1, FAAP100, ARHGEF10L, CDK10, PLXNB1, FBRSL1, MAN2C1, HEXD, ZBTB17, SLC12A9, ZBTB48, REXO1, CCDC9, FASTK, NPEPL1, TMEM175, SRRT, SCNN1D, INTS11,
UBALD1, ZNF316, RNPEPL1, PLA2G4B, RUSF1, AKAP8L, PHRF1, SKIC2, RHOT2, AKAP17A, CAMSAP3, CC2D1A, SLC38A10, TP53I13, PRR22, CROCC, TBC1D17, RFNG, FBXW4, MAP3K11, TAF1C, ACADVL, PCSK4, FCSK, DUS3L,
TMEM150A, TOM1, ZNF444, POLRMT, RAB11B, ERF, DUS1L, PPP6R2, EPN1, IL11RA, PRR14, KAT2A, STX4, SPOUT1, EME2, MIB2, GAK, SCAP, E4F1, AP5Z1, VPS9D1, GIGYF1, SNRNP70, IFFO1, MLXIPL,
FHIP1B, TSC2, RFX1, INPP5E, VAV2, ZNF335, DHX34, FAM193B, ATG4B, CLK2, GSDMD, ZDHHC8, GPS1, SLC26A11, LEMD2, RTKN, MAP2K7, SLC25A28, CLSTN3, ZC3H3, RING1, APBB3, SLC27A3, AMDHD2, ACAP3,
ZFPM1, ZNF512B, CHKB-CPT1B, CC2D1B, ADCK5, INO80E, TJAP1, RP11-514P8.6, GBA2, ZNF784, PTPN23, FAM229A, MST1, RXRB, ANO8, SLC49A3, LRRC75B, FOXP4, DCAF15, ZMIZ2, DNAJB2, D2HGDH, ZNF358, PICK1, ZNF276,
FRS3, PHLDB3, EXD3, INO80B, RP11-274B21.3, NISCH, SLC17A9, FHIP2B, EXOC3L4, TESK1, MUS81, CRIPAK, MCOLN1, DMAP1, SAP25, CLCN7, PIDD1, XAB2, MAPK8IP3, NRBP2, ULK3, SNAPC4, CIRBP, TNFRSF14, RARA,
ZFTRAF1, RGS14, NAGLU, DXO, ZNF692, UBXN6, ARVCF, DENND4B, LRCH4, RGL3, SEMA6C, HPN, COL18A1, SPHK2, NR2F6, UCKL1, FBRS, CDK5RAP3, JMJD7-PLA2G4B, GTPBP6, NOXA1, AC093838.4, ANAPC2, LRP3, MST1P2,
CCDC106, SLC2A4RG, HDAC6, CPSF1, TAFAZZIN, MEN1, PER1, WASH2P, IGHMBP2, CDK11A, PARP10, MBD6, IRF3, BRF1, DOT1L, TMEM94, ZNF865, ZXDC, SGSM3, NXF1, SERPINF2, PCYT2, PILRB, POLM, DGKQ,
IL4R, CHKB, NEIL1, RTEL1, PRPF40B, SIX5, GLI4, CFAP410, IDUA, USP35, ARHGAP33, PNKP, EMC10, CTBP1, MAP3K10, USF2, ZBTB22, ZNF282, CTSZ, INAFM1, SH3GL1P3, RECQL5, CAPN15, TSNARE1, SORBS3,
SHROOM1, STX10, SLC66A2, TMUB1, LRP5L, MTG1, WDR6, FO538757.1, AGAP3, CAPN10, WASH7P, TECPR1, PRKRIP1, TUT1, CACTIN, ZDHHC18, DVL1, MYL5, DHX16, SCAF1, CRTC1, GTF2H4, PABPC1L, ATP13A1, METTL25B,
C8orf82, SPG7, WASH6P, NGEF, TNK2, EGFL8, AKT2, BCL3, PROC, ELL, ZNF497, RBM10, PGAP6, CCM2, CIC, KLHDC4, SPSB3, GRIPAP1, WASH3P, MAN2B1, GET4, APOE, CRTC2, BTBD2, CEMP1

Transcription factor: ZNF513 (zinc finger protein 513)
